microRNA set: estrogen response element binding (GO:0034056)
Species: Homo sapiens
Database: miEAA, GO Annotations indirect mature

microRNAs (399):
hsa-miR-125a-5p, hsa-miR-519b-3p, hsa-miR-7107-5p, hsa-miR-195-5p, hsa-miR-651-3p, hsa-miR-654-3p, hsa-miR-330-5p, hsa-miR-3927-3p, hsa-miR-3174, hsa-miR-2355-3p, hsa-miR-182-5p, hsa-miR-4778-3p, hsa-miR-561-5p, hsa-miR-301b-3p, hsa-miR-466, hsa-miR-106b-5p, hsa-miR-6807-5p, hsa-miR-6506-5p, hsa-miR-1292-3p, hsa-miR-1234-3p, hsa-miR-5011-5p, hsa-miR-196a-3p, hsa-miR-205-5p, hsa-miR-567, hsa-miR-4673,
hsa-miR-590-3p, hsa-miR-520h, hsa-miR-1-3p, hsa-miR-377-3p, hsa-miR-4796-3p, hsa-miR-3609, hsa-miR-335-3p, hsa-miR-4671-3p, hsa-miR-4262, hsa-miR-623, hsa-miR-22-3p, hsa-miR-361-5p, hsa-miR-302e, hsa-miR-6721-5p, hsa-miR-921, hsa-miR-637, hsa-miR-4498, hsa-miR-1179, hsa-miR-1910-5p, hsa-miR-1827, hsa-miR-4312, hsa-miR-4795-3p, hsa-miR-3924, hsa-miR-4493, hsa-miR-520e-3p,
hsa-miR-1205, hsa-miR-4646-3p, hsa-miR-548i, hsa-miR-6818-5p, hsa-miR-92a-3p, hsa-miR-548ae-3p, hsa-miR-548at-5p, hsa-miR-222-3p, hsa-miR-129-5p, hsa-miR-17-5p, hsa-miR-423-3p, hsa-miR-7155-5p, hsa-miR-892c-5p, hsa-let-7d-5p, hsa-miR-2467-3p, hsa-miR-548ap-3p, hsa-miR-15a-3p, hsa-miR-548d-3p, hsa-miR-548t-3p, hsa-miR-7844-5p, hsa-miR-3664-5p, hsa-miR-4665-5p, hsa-miR-488-5p, hsa-miR-4500, hsa-miR-30a-5p,
hsa-miR-302d-3p, hsa-miR-548aj-3p, hsa-miR-6831-5p, hsa-miR-6131, hsa-miR-4528, hsa-miR-142-3p, hsa-miR-6515-3p, hsa-miR-125b-1-3p, hsa-miR-4736, hsa-miR-3121-5p, hsa-miR-34a-5p, hsa-miR-6748-5p, hsa-miR-4755-5p, hsa-miR-3666, hsa-miR-19b-2-5p, hsa-miR-204-5p, hsa-miR-762, hsa-miR-6788-5p, hsa-miR-5186, hsa-miR-5010-5p, hsa-miR-20a-5p, hsa-miR-625-5p, hsa-miR-548x-3p, hsa-miR-326, hsa-miR-4524a-5p,
hsa-miR-544a, hsa-miR-5008-5p, hsa-miR-301a-3p, hsa-miR-145-5p, hsa-miR-675-3p, hsa-miR-346, hsa-miR-6504-3p, hsa-miR-548z, hsa-miR-6731-5p, hsa-miR-4645-5p, hsa-miR-593-5p, hsa-miR-4725-3p, hsa-miR-935, hsa-miR-126-3p, hsa-miR-140-3p, hsa-miR-190a-3p, hsa-miR-196b-5p, hsa-miR-4693-3p, hsa-miR-369-3p, hsa-miR-181b-5p, hsa-miR-381-3p, hsa-miR-5698, hsa-miR-526b-3p, hsa-miR-4524a-3p, hsa-miR-6878-5p,
hsa-miR-5692b, hsa-miR-4446-5p, hsa-miR-3941, hsa-miR-6733-5p, hsa-miR-4668-5p, hsa-let-7e-5p, hsa-miR-29b-3p, hsa-miR-4695-5p, hsa-miR-6800-3p, hsa-miR-147a, hsa-miR-6739-5p, hsa-miR-548aa, hsa-miR-4257, hsa-miR-6769b-5p, hsa-miR-519a-3p, hsa-miR-8068, hsa-miR-4458, hsa-miR-26b-3p, hsa-miR-1910-3p, hsa-miR-106a-5p, hsa-miR-511-5p, hsa-miR-4797-3p, hsa-miR-5582-5p, hsa-miR-6512-3p, hsa-miR-3668,
hsa-miR-32-5p, hsa-miR-3158-5p, hsa-miR-155-5p, hsa-miR-126-5p, hsa-miR-5590-5p, hsa-miR-6769a-5p, hsa-miR-3162-5p, hsa-miR-186-3p, hsa-miR-646, hsa-miR-2115-3p, hsa-miR-548j-3p, hsa-let-7c-5p, hsa-miR-486-3p, hsa-miR-520b-3p, hsa-miR-4709-3p, hsa-miR-3124-3p, hsa-miR-1275, hsa-miR-15a-5p, hsa-miR-496, hsa-miR-6864-5p, hsa-miR-19b-3p, hsa-miR-6778-3p, hsa-miR-130b-3p, hsa-miR-93-5p, hsa-miR-124-3p,
hsa-miR-195-3p, hsa-miR-1277-5p, hsa-miR-6768-5p, hsa-miR-302c-3p, hsa-miR-3153, hsa-miR-6720-5p, hsa-miR-6508-3p, hsa-miR-4793-3p, hsa-miR-335-5p, hsa-miR-4714-3p, hsa-miR-4438, hsa-miR-2110, hsa-miR-15b-5p, hsa-miR-548c-3p, hsa-miR-4492, hsa-miR-619-5p, hsa-miR-19a-3p, hsa-miR-5589-3p, hsa-miR-491-5p, hsa-miR-6809-3p, hsa-miR-3926, hsa-miR-615-3p, hsa-miR-3934-5p, hsa-miR-548e-5p, hsa-miR-4723-5p,
hsa-miR-30c-1-3p, hsa-miR-519c-3p, hsa-miR-100-5p, hsa-miR-548ac, hsa-miR-5692c, hsa-miR-660-3p, hsa-miR-6126, hsa-miR-6849-3p, hsa-miR-18a-5p, hsa-miR-203a-5p, hsa-miR-548h-3p, hsa-miR-511-3p, hsa-miR-196a-5p, hsa-let-7f-5p, hsa-miR-8085, hsa-miR-4700-5p, hsa-miR-3922-3p, hsa-miR-4691-5p, hsa-miR-98-5p, hsa-miR-17-3p, hsa-miR-4282, hsa-miR-6871-5p, hsa-miR-512-3p, hsa-miR-2115-5p, hsa-miR-373-3p,
hsa-miR-181a-5p, hsa-miR-3914, hsa-miR-16-5p, hsa-miR-519d-3p, hsa-miR-520d-5p, hsa-miR-5088-3p, hsa-miR-4295, hsa-miR-4288, hsa-miR-30c-2-3p, hsa-miR-4699-3p, hsa-miR-5089-5p, hsa-miR-6867-5p, hsa-miR-4667-5p, hsa-miR-138-5p, hsa-miR-6786-3p, hsa-miR-3612, hsa-miR-3176, hsa-miR-3190-5p, hsa-miR-183-5p, hsa-miR-4691-3p, hsa-miR-4652-3p, hsa-miR-6830-5p, hsa-miR-4271, hsa-miR-4524b-3p, hsa-miR-4764-5p,
hsa-miR-1263, hsa-miR-4422, hsa-miR-548aq-3p, hsa-miR-4668-3p, hsa-miR-603, hsa-miR-206, hsa-miR-873-5p, hsa-miR-302a-3p, hsa-miR-135a-5p, hsa-miR-6838-5p, hsa-miR-192-3p, hsa-miR-193b-3p, hsa-miR-221-3p, hsa-miR-5193, hsa-miR-4672, hsa-miR-150-5p, hsa-miR-4423-3p, hsa-miR-3182, hsa-miR-1236-3p, hsa-miR-5580-3p, hsa-miR-181c-5p, hsa-miR-520d-3p, hsa-miR-374a-5p, hsa-miR-552-3p, hsa-miR-4433b-5p,
hsa-miR-223-5p, hsa-miR-16-2-3p, hsa-miR-3909, hsa-miR-1224-3p, hsa-miR-297, hsa-miR-6815-3p, hsa-miR-1972, hsa-miR-181d-5p, hsa-miR-1279, hsa-miR-3149, hsa-miR-1237-3p, hsa-miR-4440, hsa-miR-378a-3p, hsa-miR-329-3p, hsa-miR-4443, hsa-miR-5001-5p, hsa-miR-8485, hsa-miR-7852-3p, hsa-miR-4272, hsa-miR-4753-5p, hsa-miR-5586-5p, hsa-miR-6868-3p, hsa-miR-20b-5p, hsa-miR-3130-3p, hsa-miR-4307,
hsa-miR-6780b-5p, hsa-miR-8089, hsa-miR-384, hsa-miR-5010-3p, hsa-miR-4496, hsa-miR-520c-3p, hsa-miR-1289, hsa-miR-520g-3p, hsa-miR-5580-5p, hsa-miR-4644, hsa-miR-3678-3p, hsa-miR-4524b-5p, hsa-miR-7111-5p, hsa-miR-127-5p, hsa-let-7g-5p, hsa-miR-31-5p, hsa-miR-4290, hsa-miR-372-3p, hsa-miR-3148, hsa-miR-548ay-3p, hsa-miR-362-3p, hsa-miR-449b-3p, hsa-miR-2355-5p, hsa-miR-211-5p, hsa-miR-3622a-5p,
hsa-miR-5586-3p, hsa-miR-6511a-5p, hsa-miR-4696, hsa-miR-6726-3p, hsa-miR-5006-3p, hsa-miR-4264, hsa-miR-137-3p, hsa-miR-330-3p, hsa-miR-632, hsa-miR-218-5p, hsa-miR-7151-3p, hsa-miR-95-5p, hsa-miR-548bb-3p, hsa-miR-6806-3p, hsa-miR-503-5p, hsa-miR-421, hsa-miR-144-3p, hsa-miR-26a-5p, hsa-let-7a-5p, hsa-miR-19a-5p, hsa-miR-192-5p, hsa-miR-944, hsa-miR-374b-5p, hsa-miR-19b-1-5p, hsa-miR-302b-3p,
hsa-miR-6852-3p, hsa-miR-7855-5p, hsa-miR-6073, hsa-miR-2052, hsa-miR-1184, hsa-miR-130a-3p, hsa-miR-589-3p, hsa-miR-185-5p, hsa-miR-424-5p, hsa-miR-497-5p, hsa-miR-18b-5p, hsa-miR-5582-3p, hsa-miR-320a-3p, hsa-miR-6757-5p, hsa-miR-92a-2-5p, hsa-miR-4477a, hsa-miR-5589-5p, hsa-miR-524-5p, hsa-miR-9-5p, hsa-miR-6757-3p, hsa-miR-548am-3p, hsa-miR-548ah-5p, hsa-miR-6835-3p, hsa-miR-520a-3p, hsa-miR-140-5p,
hsa-miR-155-3p, hsa-miR-650, hsa-miR-6870-5p, hsa-miR-4525, hsa-let-7i-5p, hsa-miR-548ah-3p, hsa-miR-133a-5p, hsa-miR-3685, hsa-miR-4256, hsa-miR-3160-5p, hsa-miR-3157-3p, hsa-miR-548as-3p, hsa-miR-454-3p, hsa-miR-148b-3p, hsa-miR-205-3p, hsa-miR-548s, hsa-miR-4731-5p, hsa-miR-874-3p, hsa-miR-605-3p, hsa-miR-3928-5p, hsa-miR-618, hsa-miR-3126-3p, hsa-miR-548at-3p, hsa-let-7b-5p
